Organism: Homo sapiens
Source: Enrichr library lncHUB lncRNA Co-Expression
Set type: genes whose expression correlates most with the named gene across public RNA-seq samples
Resource: https://amp.pharm.mssm.edu/lnchub/

Genes (100):
- ANGPTL1 (angiopoietin like 1)
- ARHGEF25 (Rho guanine nucleotide exchange factor 25)
- ARL1 (ARF like GTPase 1)
- ARPC5L (actin related protein 2/3 complex subunit 5 like)
- B4GALNT1 (beta-1,4-N-acetyl-galactosaminyltransferase 1)
- BNC1 (basonuclin zinc finger protein 1)
- BOC (BOC cell adhesion associated, oncogene regulated)
- C10orf55 (chromosome 10 putative open reading frame 55)
- C1QTNF2 (C1q and TNF related 2)
- CAPN6 (calpain 6)
- CCDC38 (coiled-coil domain containing 38)
- CDH3 (cadherin 3)
- CENPP (centromere protein P)
- CFAP251 (cilia and flagella associated protein 251)
- CGAS (cyclic GMP-AMP synthase)
- CLCA2 (chloride channel accessory 2)
- CLTB (clathrin light chain B)
- CMKLR1 (chemerin chemokine-like receptor 1)
- COL15A1 (collagen type XV alpha 1 chain)
- COL17A1 (collagen type XVII alpha 1 chain)
- COL5A3 (collagen type V alpha 3 chain)
- COLEC12 (collectin subfamily member 12)
- CYP27C1 (cytochrome P450 family 27 subfamily C member 1)
- DCTN2 (dynactin subunit 2)
- DDIT3 (DNA damage inducible transcript 3)
- DPM2 (dolichyl-phosphate mannosyltransferase subunit 2, regulatory)
- DPT (dermatopontin)
- DUSP7 (dual specificity phosphatase 7)
- EFNB1 (ephrin B1)
- FGFBP1 (fibroblast growth factor binding protein 1)
- FOSL1 (FOS like 1, AP-1 transcription factor subunit)
- FSCN1 (fascin actin-bundling protein 1)
- GAS2L3 (growth arrest specific 2 like 3)
- GJB3 (gap junction protein beta 3)
- GJB5 (gap junction protein beta 5)
- GPR153 (G protein-coupled receptor 153)
- GPR68 (G protein-coupled receptor 68)
- GSDMC (gasdermin C)
- GSN (gelsolin)
- HEPHL1 (hephaestin like 1)
- HIC1 (HIC ZBTB transcriptional repressor 1)
- HOMER3 (homer scaffold protein 3)
- HTR7 (5-hydroxytryptamine receptor 7)
- HTRA3 (HtrA serine peptidase 3)
- IFIT3 (interferon induced protein with tetratricopeptide repeats 3)
- IL20RB (interleukin 20 receptor subunit beta)
- INKA1 (inka box actin regulator 1)
- IPPK (inositol-pentakisphosphate 2-kinase)
- KCTD11 (potassium channel tetramerization domain containing 11)
- KERA (keratocan)
- KRT14 (keratin 14)
- KRT16 (keratin 16)
- KRT17 (keratin 17)
- KRT6A (keratin 6A)
- KRT6B (keratin 6B)
- KRT6C (keratin 6C)
- KRT75 (keratin 75)
- LHX8 (LIM homeobox 8)
- MAP7D1 (MAP7 domain containing 1)
- MBD6 (methyl-CpG binding domain protein 6)
- MEAK7 (MTOR associated protein MEAK7)
- MED27 (mediator complex subunit 27)
- MMP2 (matrix metallopeptidase 2)
- MRC2 (mannose receptor C-type 2)
- MSANTD3 (Myb/SANT DNA binding domain containing 3)
- NDUFA12 (NADH:ubiquinone oxidoreductase subunit A12)
- NIPAL4 (NIPA like domain containing 4)
- OASL (2'-5'-oligoadenylate synthetase like)
- OGN (osteoglycin)
- OS9 (OS9 endoplasmic reticulum lectin)
- PLEK2 (pleckstrin 2)
- PRND (prion like protein doppel)
- PTGFRN (prostaglandin F2 receptor inhibitor)
- PTPA (protein phosphatase 2 phosphatase activator)
- PWP1 (PWP1 homolog, endonuclein)
- RHOD (ras homolog family member D)
- RIN1 (Ras and Rab interactor 1)
- RLIG1 (RNA 5'-phosphate and 3'-OH ligase 1)
- RPS6KA4 (ribosomal protein S6 kinase A4)
- RTL3 (retrotransposon Gag like 3)
- S100A2 (S100 calcium binding protein A2)
- S1PR2 (sphingosine-1-phosphate receptor 2)
- SACK1A (scaffolding CK1 anchoring protein A)
- SCN7A (sodium voltage-gated channel alpha subunit 7)
- SERPINH1 (serpin family H member 1)
- SFN (stratifin)
- SH2D5 (SH2 domain containing 5)
- SLC26A10P (solute carrier family 26 member 10, pseudogene)
- SOX15 (SRY-box transcription factor 15)
- SRPX (sushi repeat containing protein X-linked)
- ST6GALNAC4 (ST6 N-acetylgalactosaminide alpha-2,6-sialyltransferase 4)
- ST6GALNAC6 (ST6 N-acetylgalactosaminide alpha-2,6-sialyltransferase 6)
- TENM2 (teneurin transmembrane protein 2)
- THSD1 (thrombospondin type 1 domain containing 1)
- TMEM250 (transmembrane protein 250)
- TNFRSF4 (TNF receptor superfamily member 4)
- TTLL11 (tubulin tyrosine ligase like 11)
- TUBA4A (tubulin alpha 4a)
- TUBB6 (tubulin beta 6 class V)
- ULBP2 (UL16 binding protein 2)

Gene list: TTLL11-IT1
